Set: MP:0011096 embryonic lethality between implantation and somite formation, complete penetrance
Species: Mus musculus
Database: Enrichr library MGI Mammalian Phenotype 2017
Set type: genes associated with a phenotype

Genes (250):
Plk4, Mst1r, Gemin2, Atr, Mdm2, Cdc25a, Nle1, Wee1, Ell, Dad1, Caml, Atoh8, Sox2, Pknox1, Dync1h1, Tenm4, Pfkfb3, Tshz2, Fgfr1, Bub1b, Mtor, Sin3a, Serpinb5, Nanog, Macf1,
Rae1, Rad50, Espl1, Tlx2, Bard1, Nrbp1, Pitpnb, Rev3l, Sdhd, Ptpmt1, T, Arc, Cops2, Smarca5, Pfas, E4f1, Gnl3, Zfp24, H2az1, Gadd45gip1, Stx4a, Ilk, Setdb1, Cdx2, Bub1,
Pax6, Eno1, Hba, Ssrp1, Hnf1b, Arid1a, Cenpa, Pten, Odc1, Frs2, Cdc42, Pax3, Vav1, Dhx36, Pphln1, Srsf1, Bub3, Dsp, Ndel1, Ints6, Chmp4b, Tardbp, Acvr1, Anapc2, Gjb3,
Rapgef1, Brca1, Csnk2b, Cops5, Pelo, Amd1, Prmt1, Rbx1, Rac1, Lsm4, Cse1l, Chka, Upf1, Cdh1, Thap11, Dld, Uba3, Pgm3, Kat8, Tgs1, Dgcr8, Nup62, Ube2i, Bmpr2, Ncdn,
Elf5, Fgfr2, Ptpn11, Mbd3, Srrt, Thoc5, Hinfp, Knl1, Ext1, Bmp4, Sbds, Ppp1r12a, Ipo9, Ago2, Clns1a, Nodal, Lama1, Gnpnat1, Apex1, Mcm4, Ahctf1, Smarcc1, Nmt1, Mnat1, Hsp90b1,
Becn1, Stat3, Drap1, Pcsk5, Dhx9, Btf3, Lims1, Flcn, Txn1, Pot1a, Rpl38, Trpm7, Cdc20, Mad2l1, Smad2, Grb2, Dicer1, Ptbp1, Hand1, Stxbp3, Rybp, Tal1, Met, Smarcb1, Sall4,
Mtbp, Lamb1, Kif11, Hnrnpc, Rad51c, Ube2n, Kdm1a, Ccna2, Timeless, Tpi1, Fbn1, Bmpr1a, Pou5f1, Mga, Myh9, Arf1, Terf1, Max, Setd1a, Mrc1, Phb1, Bysl, Ezh2, Ssb, Tinf2,
Cdc7, Lamc1, Kpnb1, Mybl2, Ppp2ca, Gpx4, Rad51b, Top3a, Lamtor1, Acly, Psmd7, Birc5, fh, Suds3, Zfp281, Cxxc1, Acaca, Itgb1, Abce1, Adamts9, Trim33, Ncapg2, Nbn, Nrf1, Srsf2,
Pofut2, Rint1, Cops6, Cdc45, Tjp2, Rfk, Pold1, Ltbp2, Gata6, Gins4, Bptf, Cul3, Smn1, Fgf4, Ctnnb1, Psmd4, Cyp17a1, Mdm4, Chek1, Ppp1r8, Fermt2, Psmg1, Mapk1, Pafah1b1, Urod,
Dpagt1, Dmbt1, Rptor, Ppp4c, Fxn, Gclc, Pprc1, Cul1, Cenpe, Tpt1, Gins1, Ric8a, Rad51, Smad4, Supt4a, Nr5a2, Ext2, Cdan1, Eomes, Gmnn, Paxip1, Taf10, Tsg101, Gucy1b1, Rbbp6
